# DNA-dependent DNA replication (GO:0006261)

Organism: Caenorhabditis elegans
Source: WormEnrichr library Coexpression Predicted GO Biological Process 2018
Set type: genes predicted for the term from their co-expression with genes already linked to it

Genes (52):
act-2, aptf-3, ari-1.4, bub-3, cdk-1, ctf-4, drsh-1, dscc-1, dsh-2, efl-1, ergo-1, eri-1, eri-5, F40F8.11, fzy-1, gld-3, hcf-1, hsr-9, icp-1, ifet-1, isw-1, lex-1, lin-35, lin-53, lin-54,
lrr-1, mcm-10, mcm-4, mcm-7, nasp-2, ndc-80, npp-19, orc-5, pash-1, pcn-1, plk-1, pri-1, rad-51, ran-1, rfc-3, rnh-2, rnr-1, slx-1, spt-16, sun-1, sut-6, swsn-2.2, tim-1, tsp-12, wee-1.3,
zen-4, zipt-2.4
